Organism: Drosophila melanogaster
Source: FlyEnrichr library GO Biological Process 2018
Set type: genes annotated to a Gene Ontology biological process

Genes (25):
Scm, Egfr, Sce, hb, retn, bnb, Pc, gsb-n, lute, klu, gsb, Fer2, cas, Blimp-1, inaE, dati, dgrn, E(z), CG17068, gcm, Myc, Su(z)12, pdm2, gcm2, CG10365

Set: neurogenesis (GO:0022008)
